Curated Gene Ontology annotations of one organism
Evidence codes: ISS sequence or structural similarity

cysteine-type deubiquitinase activity (molecular function, GO:0004843)
- 1a (Replicase polyprotein 1a): enables, ISS

methyltransferase cap1 activity (molecular function, GO:0004483)
- rep (Replicase polyprotein 1ab): enables, ISS

sialate O-acetylesterase activity (molecular function, GO:0001681)
- HE (Hemagglutinin-esterase): enables, ISS

host cell cytoplasm (cellular component, GO:0030430)
- rep: located in, ISS

Organism: Bovine coronavirus strain Quebec
